Pericyte, Lymph node
Homo sapiens, CellMarker 2.0

Cell Ontology: CL:0000669
Papers: Distinctive Subpopulations of Stromal Cells Are Present in Human Lymph Nodes Infiltrated with Melanoma. Cancer immunology research 2020 (PMID 32580941)
Tissue: Lymph node
Condition: normal

Marker genes (1):
- MCAM (melanoma cell adhesion molecule): reported as CD146; experiment (PMID 32580941)
